Compound: PD189117
Species: Homo sapiens
Database: Probes & Drugs

Targets (4):
- SCN5A (sodium voltage-gated channel alpha subunit 5): biochemical pActivity 5.4
- KCNB1 (potassium voltage-gated channel subfamily B member 1): biochemical pActivity 5.5
- KCND2 (potassium voltage-gated channel subfamily D member 2): biochemical pActivity 4.77
- KCNA5 (potassium voltage-gated channel subfamily A member 5): biochemical pActivity 5.89
